ZNF311 (zinc finger protein 311)
Homo sapiens, ChEA3 tissue library, heart

Content: genes co-expressed with the factor in samples of this tissue

Co-expressed genes (300):
MEST, SCRN1, CCNG2, TCEA1, IFT52, KYAT3, DDX50, LRRC42, PHF13, ARL6IP1, POGLUT2, KNSTRN, TP53, GAREM2, GANAB, CCDC15, PRRC1, TIGD2, PTPRF, BLMH, TRERF1, MINPP1, PFN2, DZIP1, GNAI1,
ALCAM, UBTD2, STT3A, ALDH18A1, IDH1, PLPP6, LDAH, GNPDA1, EML4, TRAM1L1, ARMCX2, VAV2, RBM15B, SNX30, SPIN3, NRBF2, GMPR2, DHX40, MAGED4B, HMGN1, PHF23, FBXO17, TVP23C-CDRT4, BUB3, RPS18,
CUL7, FAM171A1, ABL1, XPO6, CCNE1, UBE2Z, ZFP69B, ERGIC3, NUDT11, UTP18, ACTL6A, BFAR, SF3A3, KIAA0753, EIF3D, NCAPG2, VAT1, TM9SF4, EEF1A1, GSKIP, DBN1, XPNPEP1, XRCC5, PTK7, BAX,
PAPSS1, HNRNPK, TCF12, FIGNL1, ZNF146, CHD3, RMND1, NOXRED1, RAP1GDS1, ZKSCAN4, ZUP1, NCBP2, COPG2, ZBTB9, GPX8, RNF216P1, TSPAN5, BRD8, ZNF334, CBX1, RCOR1, RPS12, RYK, CLTC, ZW10,
RPL10A, PARD6G, SNX2, SND1, KPNA2, SPIN1, DCTD, BBC3, HNRNPC, MCTS2, FYN, RPS24, ZNF616, IMPDH2, STXBP2, EXTL2, IARS1, PLRG1, ARHGEF34P, BZW1, VCAN, TRAF7, KIRREL1, DDX31, SHANK2,
PAWR, CDC23, ZNF618, XRN2, TMSB10, BOD1, PYCR1, CRMP1, SOWAHB, LRRC8D, TRIAP1, VPS33B, ZNF425, ATXN7L3, WDFY1, CCT5, PCNA, NFYA, PRKCI, APH1B, CUL4B, RARS1, COPB1, RPL7, CFDP1,
SH3YL1, CHD1L, CKAP5, MSL3B, GART, FKBPL, YARS2, SSR2, IGF2BP2, PAPPA2, ZNF627, MEX3D, MAP4K5, TAF5, CAD, WDR45B, ARMCX5, ABHD17C, CCT8, MEIS3, RAD54B, WDR48, CRACD, MYO1B, GNL1,
RCC2, TOP2A, ZNF740, PJA1, ENOPH1, PABPC1L, RPL12, TSSK6, XPO1, NONO, XPC, SARS1, ZNF625-ZNF20, METTL27, MEX3C, SDAD1, KDELR1, DCAF13, DOCK7, SLC1A5, CAPRIN1, DCAF7, PXDN, ADPRM, KATNA1,
PODXL2, RAB34, FBXO10, VPS4B, STK36, ZBTB2, ACIN1, RPS17, EDC3, TUBB, KSR1, CEP164, IP6K1, TRIP6, SLC36A1, SLC71A1, IFT25, PRMT6, AEN, ASPHD2, ZNF391, CMTR2, CENPS, WDR11, APBA2,
RPP25, RTCB, DENR, RUMY2, MAPK7, CCNB1, FKBP10, XXYLT1, MARVELD1, CMTM4, CPZ, YKT6, UTP14C, PSRC1, ZIK1, WDCP, CEP55, CLIP3, GGCT, GALNT12, ARPC3, SLC9D1, SLC3A2, CLIC1, GTPBP2,
SLC16A3, GLT8D1, C8orf58, SAE1, SUCO, RP4-740C4.5, CDK1, ZNF300, STX5, SEPTIN2, TAF1B, GTF2H3, POGLUT3, FAM32A, C6orf120, RPN2, ZNF84, EIF3I, GDI2, KPNB1, VIM, WDR46, COL5A2, TULP3, CCT2,
TPBG, CYFIP1, YARS1, MAP3K7, C14orf132, GLG1, ADAM10, DHX8, PDIA3, LCA5, LLGL1, GSTZ1, ERCC2, SSRP1, PNMA1, RARS2, SYT1, URI1, KIF3B, PPIA, MAPK8IP2, TRPC4AP, MSL1, VHL, KLHL9
